PLN(WBbt:0006855)
Caenorhabditis elegans, WormEnrichr library Anatomic Associations WormBase 2018

Set type: genes associated with an anatomical structure

Genes (16):
- unc-53 (Adapter protein unc-53;Calponin-homology (CH) domain-containing protein)
- unc-32 (V-type proton ATPase 116 kDa subunit a 1)
- egl-2 (Potassium voltage-gated channel protein eag)
- dop-1 (Dopamine receptor 1)
- ppk-3 (1-phosphatidylinositol-3-phosphate 5-kinase)
- inx-13 (Innexin)
- exc-9 (Cysteine-rich protein 1)
- daf-1 (Cell surface receptor daf-1)
- lad-2 (Ig-like domain-containing protein;Neuroglian)
- cho-1 (High-affinity choline transporter 1)
- unc-17 (Vesicular acetylcholine transporter unc-17)
- unc-9 (Innexin;Innexin unc-9)
- inx-7 (Innexin;Innexin-7)
- unc-47 (Vesicular GABA transporter)
- syg-2 (Nephrin;Synaptogenesis protein syg-2)
- mec-1 (BPTI/Kunitz inhibitor domain-containing protein;CRE-MEC-1 protein;Papilin)
